Organism: Homo sapiens
Source: Orphanet rare diseases and associated genes

Associated genes (1):
- MYC (MYC proto-oncogene, bHLH transcription factor): part of a fusion gene

Disease: Burkitt lymphoma
Burkitt lymphoma is a rare form of malignant mature B-cell non-Hodgkin lymphoma.
Identifier: ORPHA:543
Parent terms: is a Aggressive B-cell non-Hodgkin lymphoma; is a Epstein-Barr virus-associated malignant lymphoproliferative disorder; is a Pediatric B-cell non-Hodgkin lymphoma; is a Epstein-Barr Virus-related cancer
